Set: lipid depleted WBPhenotype:0000026
Species: Caenorhabditis elegans
Database: WormEnrichr library Phenotypes WormBase 2018
Set type: genes associated with a phenotype

Genes (18):
- aak-2 (5'-AMP-activated protein kinase catalytic subunit alpha-2)
- cav-2 (Caveolin-2)
- cox-5B (COX5B-domain-containing protein)
- fasn-1 (Fatty acid synthase)
- fat-7 (Delta(9)-fatty-acid desaturase fat-7)
- hyl-2 (Ceramide synthase hyl-2)
- let-767 (Very-long-chain 3-oxooacyl-coA reductase let-767)
- lpd-2 (LiPid Depleted)
- lpd-3 (Bridge-like lipid transfer protein family member 1 C-terminal domain-containing protein)
- lpd-5 (NADH dehydrogenase)
- lpd-6 (Brix domain-containing protein)
- lpd-7 (Pescadillo homolog)
- lpd-8
- lpd-9 (LiPid Depleted)
- mac-1 (Protein mac-1)
- mask-1 (Ankyrin repeat and KH domain-containing protein mask-1;K Homology domain-containing protein)
- pod-2 (acetyl-CoA carboxylase;biotin carboxylase)
- sbp-1 (Processed sterol regulatory element binding protein sbp-1)
